GO term: leucyl-tRNA aminoacylation
Species: Schizosaccharomyces pombe
Database: Gene Ontology annotations
Description: The process of coupling leucine to leucyl-tRNA, catalyzed by leucyl-tRNA synthetase. The leucyl-tRNA synthetase is a class-I synthetase. The activated amino acid is transferred to the 2'-OH group of a leucine-accetping tRNA. The 2'-O-aminoacyl-tRNA will ultimately migrate to the 3' position via transesterification.
Identifier: GO:0006429
Parent terms: is a tRNA aminoacylation for protein translation
Aspect: biological process
Evidence codes: IBA biological aspect of ancestor; IEA electronic annotation

Genes annotated directly (2):
- lrs1 (leucine--tRNA (Leu) ligase Lrs1): involved in, IEA; IBA
- SPOM_SPAC4G8.09 (leucine--tRNA (Leu) ligase): involved in, IEA; IBA
